fructose-6-phosphate binding
Nakaseomyces glabratus CBS 138, Gene Ontology annotations

Binding to fructose 6-phosphate.

Identifier: GO:0070095
Synonyms: fructose 6-phosphate binding
Parent terms: is a anion binding; is a carbohydrate derivative binding
Aspect: molecular function
Evidence codes: IEA electronic annotation

Genes annotated directly (1):
- PFK2 (6-phosphofructokinase subunit beta): enables, IEA
